# NONMMUG006308

Organism: Mus musculus
Source: miEAA, NPInter mature

microRNAs (13):
mmu-miR-195a-5p mmu-miR-16-5p mmu-miR-1907 mmu-miR-329-3p mmu-miR-497a-5p mmu-miR-384-3p mmu-miR-6419 mmu-miR-6342 mmu-miR-15b-5p mmu-miR-6353 mmu-miR-362-5p mmu-miR-322-5p mmu-miR-15a-5p
